Gene set: PMC6145927-41467 2018 5729 MOESM6 ESM.xlsx-Breast Phenotype Genesets-CHARAFE BREAST CANCER LUMINAL VS MESENCHYMAL UP
Species: Homo sapiens
Database: Enrichr library Rummagene signatures
Study: PMC6145927
Set type: gene sets mined from supplementary tables of open-access papers
Resource: https://rummagene.com/

Labelled up (440):
STARD10 MYH14 CTNND2 CREB3L4 ICA1 PSG3 RAB5B ABCA12 TNK2 BLNK KIAA0319L BBIP1 CAPN8 ADCY6 PLA2G12A PADI2 PLXNA3 USP41P TRIM3 RABEP2 TUFT1 MUC1 ARRDC1 PSG4 GPHRB
PRR15L TLE3 CACNG4 COG7 NHERF1 CYB561 MB JUP CDH1 LAD1 FKBP4 IGFBP2 SERF2 OVOL1 SEPHS2 BSPRY FGD3 SYMPK PATZ1 RALGPS1 RNF144B SLC25A29 GRB7 CAMSAP3 ZHX2
DDI2 GSTO2 ARF3 EXPH5 FEM1B TPD52L1 NR2F6 ZBTB7B SFI1 TSTD1 CDH3 ESR1 MYB SPOPL FCSK TSPAN1 PATJ ZNF467 TMEM41A PNN TMEM45B BCR RAB27B EPHB3 KIFC2
TRPM4 CRYBG2 SUSD6 ITPK1 ENPP5 CHMP2A CRIP1 TOX3 BIK GALNT6 PSG8 PSG1 ISG20L2 SULT2B1 KLHL28 ANXA9 TMEM134 S100A8 ERP29 ANO1 SYNGR1 ASB8 EPS8L1 RPS6KA5 TMEM183BP
ALDH3B2 TRIB3 CSAD LMTK3 SMPDL3B RAB11FIP4 PLXNB1 RSPH1 DLG3 SYNGR2 BLVRB CA12 RAB3D LLGL2 GET4 ATP2C2 TMPRSS13 PREX1 MINDY1 PAGR1 CRIP2 TENT5C SLC52A3 PPP2R5A CACNA1D
SPINT1 GGCT PDXDC2P ZNF385A DOK7 PPCS EPN3 JMJD8 RGL2 MYO5C CHD2 MYO5B PLEKHA6 PDCD4 SH3YL1 SIDT1 PSG9 COP1 MMEL1 RHBDF1 ANK3 PSG6 ERBB3 FAM174B MACC1
VPS45 CDC42SE1 TRAF4 XBP1 CD24 MRFAP1L1 MSX2 SLC44A2 RHPN1 CLDN3 GRAMD4 TMBIM6 ATOSA MYO6 SSR4 MARVELD2 ANKRD22 BCAS1 UBQLN4 DENND2D ZKSCAN1 CDC50B CHN2 EOLA1 HOOK2
AZGP1 PLEKHF2 PPP1R16A TRAPPC6A TMEM183A CASZ1 EPB41L4A SYCP2 CRACDL MRPL41 TRPS1 PWWP2B TC2N REEP5 CEACAM5 VRK3 SCAMP2 HILPDA FUT1 EPHA1 KIAA0040 TJP3 PRKD2 TADA2B ALDH6A1
TMC4 EOLA2 TBC1D30 MAP7 EMP2 SYT7 CYP4B1 GPR157 ABAT DUSP16 MREG TRIL H2AJ GPHRA CERS6 MCF2L TMBIM4 ARFGEF3 FANCF CACNB3 MGMT AGR2 CEACAM1 HOOK1 MRFAP1
SSH3 ENTPD2 ESRP1 APH1A EFNA4 PKP3 BICDL1 SELENBP1 PRR15 PGAP3 NHSL3 MCRIP2 LYPD3 ARHGAP8 ULK3 SLC35D4 ELMO3 AP1M2 SHANK2 PCK2 GOLT1A DNAJC1 CEBPA TFF1 CEACAM7
PROM2 ST14 LSR MEGF9 RNF103 FAM110A ZBTB42 TMEM184A TMEM125 PEX11B RIPOR3 BICDL2 ZCCHC8 SUCO KATNIP TOB1 BLOC1S1 ZNF24 SUOX TMEM79 SEMA4A CNNM4 EPCAM PPP1R3D RERG
PAQR4 TFF3 IQCE SOX13 IDH2 TMEM268 EHF SPDEF RAB40C PRODH PLCH1 ESRP2 MARVELD3 SLC37A1 RAB17 ALDH4A1 P4HTM SLC29A2 PPDPF RHOB RMND5B TTC39A LIMK2 PIP4K2C SLC16A14
ATP6AP1 INHBB FXYD3 VAV3 EEIG1 CAMK2N1 OVOL2 CNOT12 NME3 BOLA1 USP18 MAL2 SPATA2L SACK1H CADPS2 FA2H SSBP2 CRABP2 KLRG2 NECTIN4 CEACAM6 SYNE4 FOXA1 FBP1 MPP7
HID1 MYLIP ZXDC ULK1 KRT19 TTC9 S100A14 CBLC TMEM229B GGT6 RUSC1 ROGDI CCDC6 PRLR ABHD11 SCYL3 ST6GALNAC2 EPB41L5 PPM1H LNX1 INPP5J ZG16B ARFGAP2 GSPT1 CLDN4
CHMP4C MGAT4A MED28 PSG7 DEGS2 IRX5 SETD6 HIP1R CGN GRHL2 DCAF11 PCDH1 ACVR1B TSC22D3 ERBB2 DDR1 PDXDC1 CLDN7 ARRDC4 DHRS13 CDS1 FAAH IRF6 PGAP2 FLAD1
PRRG4 SLC35A1 KRT23 SEMA3F EPPK1 RHOH IFT20 SLC7A8 SORL1 WFS1 ARFIP2 PRSS8 SIGIRR CIRBP TMPRSS2 DNAJA4 FREM2 ADGRG1 CYB5A PTPN6 ARHGEF5 SPTLC2 MCCC2 TMED3 COMMD3
SERINC2 EFHD1 PER2 GAREM1 GPR160 AAGAB ENSA TM7SF2 DBP TSPAN13 SYTL1 MYO1D F11R MPZL3 NOL3 GPD1L MKNK2 CCDC97 ELAPOR1 MLPH RASEF JTB GATA3 RBM47 NEBL
CLN3 ZFTRAF1 VIPR1 SELENOP KDM7A PPFIBP2 NPDC1 DAAM1 FRAT2 ELF3 GRHL1 CACFD1 SPINT2 ABCG1 RAB25
